GO term: leukocyte adhesion to vascular endothelial cell
Species: Rattus norvegicus
Database: Gene Ontology annotations
Description: The attachment of a leukocyte to vascular endothelial cell via adhesion molecules.
Identifier: GO:0061756
Parent terms: is a leukocyte cell-cell adhesion
Child terms with annotated genes: lymphocyte adhesion to endothelial cell of high endothelial venule (1); leukocyte tethering or rolling (21); leukocyte adhesion to arterial endothelial cell (1)
Aspect: biological process
Evidence codes: IEA electronic annotation; ISO sequence orthology

Genes annotated directly (6):
- Gpr35 (G protein-coupled receptor 35): involved in, ISO
- Lrg1 (leucine-rich alpha-2-glycoprotein 1): acts upstream of, ISO
- Icam1 (intercellular adhesion molecule 1): involved in, ISO
- Itgam (integrin subunit alpha M): involved in, IEA; ISO
- Ccr2 (C-C motif chemokine receptor 2): acts upstream of or within, ISO
- Itgb2 (integrin subunit beta 2): involved in, IEA; ISO

Further genes annotated to more specific terms (22):
Add2, Chst4, Cx3cr1, Ext1, Gcnt1, Golph3, Itga4, Itgb1, Itgb7, Jam2, Lep, Madcam1, Podxl2, Rock1, Sele, Sell, Selp, Selplg, Slc39a8, Spn, Tnf, Vcam1
